microcephaly 7, primary, autosomal recessive
Homo sapiens, GenCC gene-disease validity submissions

Identifier: MONDO:0012989

Genes (1):
- STIL (STIL centriolar assembly protein): strong (autosomal recessive, Labcorp Genetics (formerly Invitae)) PMID:10385121 PMID:19215732; strong (autosomal recessive, PanelApp Australia) PMID:19215732 PMID:22989186; strong (autosomal recessive, G2P) PMID:19215732
